Irf4 (interferon regulatory factor 4) (part 4 of 5)
Mus musculus, UniBind robust binding sites

Method: ChIP-seq peaks with a well-placed motif match, within 1000 bases of a transcription start site; from most of the collection's experiments

Genes with a site, most supported first, continued:
Pon2 Sem1 Mios Gm15473 Fam3c ENSMUSG00000043340 Gm42547 Gcc1 Hilpda Gm17172 Klhdc10 Gm1401 Lrguk Slc35b4 Agbl3 Wdr91 Creb3l2 ENSMUSG00000080242 Rab19 Agk Tas2r138 Trbv2 Trbv3 Trbv12-2 Trbj2-1
Trbj2-4 Trbj2-5 Trbj2-7 Trbj2-6 Or9a2 Zfp467 Igf2bp3 Nfe2l3 Snx10 Mir196b Evx1 Hibadh Jazf1 Gars1 Lsm5 Avl9 Gprin3 Ccser1 ENSMUSG00000097924 Gm25260 Il23r Igkv17-127 Igkv17-121 Gm25436 Igkv14-111
Igkv12-98 Igkv10-96 Igkv12-46 Igkv12-44 Igkv8-30 Igkv8-21 Igkj5 Rmnd5a Mrpl35 St3gal5 Atoh8 0610030E20Rik Ggcx Tmsb10 Gm44202 Tlx2 1700003E16Rik Wdr54 ENSMUSG00000108780 Dysf Timcc Rpn1 Eefsec ENSMUSG00000107561 ENSMUSG00000097730
Abtb1 Gm15612 Tpra1 Zxdc Gm44095 Gm44107 Irak2 Raf1 ENSMUSG00000107994 Gm44206 Ccdc77 Il17ra Gm20692 Hdhd5 Atp6v1e1 Pex26 C1ra Gm16567 Tpi1 Ing4 Gm44597 Chd4 Tigar ENSMUSG00000106843 Cracr2a
Rhno1 Foxm1 Fkbp4 Gm10069 Gm44009 Klrb1f Olr1 Gabarapl1 ENSMUSG00000097675 Gm44182 Ybx3 ENSMUSG00000108263 Apold1 Ddx47 Gprc5a Arhgdib Pyroxd1 Spx Kcnj8 Gm7457 Bcat1 Gm44428 Bhlhe41 Itpr2 Klhl42
Gm15781 Ndufa3 Leng1 Gm15929 Rps9 Leng9 Hspbp1 Zfp580 Gm45133 Zfp787 Gm45841 Zfp329 Rnf225 Lig1 Zswim9 Kptn Tmem160 Gm29442 Psg16 Ccdc61 Mypop Rtn2 Ppp1r13l Ercc2 Gm23099
Gemin7 Relb Clptm1 Zfp94 Irgq Arhgef1 Zfp526 Megf8 Lipe 4732471J01Rik Bckdha Exosc5 Cyp2s1 Gm46015 Numbl ENSMUSG00000084974 Sptbn4 Zfp974 Zfp850 Psmc4 Fbxo17 Lgals7 Rasgrp4 Fam98c ENSMUSG00000099098
Spred3 Ggn Catsperg1 Zfp260 Zfp382 Lsr Fam187b ENSMUSG00000108732 Nudt19 Pdcd5 Zfp788 Zfp141 ENSMUSG00000074141 Nup62 Med25 ENSMUSG00000109198 Slc6a16 Gys1 Ruvbl2 Bcat2 Tmem143 Syngr4 Gm45442 Ube3a Mir6416
Chsy1 Lysmd4 1700112J16Rik Mef2a Fam169b Arrdc4 Mctp2 Gm44734 ENSMUSG00000069196 Akap13 AU020206 Mrps11 Mrpl46 Ticrr Blm Sec11a Rps17 Tm6sf1 Gm45014 ENSMUSG00000085080 Hikeshi Ccdc90b Ddias Ints4 Gm44980
Arrb1 Inppl1 Lamtor1 Tomt Trim30c Sbf2 B430319F04Rik Gm45614 Pde3b Pik3c2a ENSMUSG00000108461 Uqcrc2 Gm45112 Mettl9 ENSMUSG00000053358 ENSMUSG00000053081 Usp31 Lcmt1 Sbk1 Nfatc2ip Mapk3 Gm57854 Tlcd3b Tmem219 Kctd13
Sez6l2 Asphd1 Mvp Spn Gm25735 Zfp768 Zfp747l1 Srcap 1700008J07Rik Phkg2 Gm28198 Setd1a Armc5 Tial1 Gm32816 Gm43580 Pstk Zranb1 Cfap46 Mtg1 Scgb1c1 C330022C24Rik Ifitm1 Ifitm3 Tmem80
Deaf1 Gatd1 Rplp2 Gm10575 Chid1 Tollip Tspan32 Ppfia1 Zfp358 Efnb2 ENSMUSG00000040467 ENSMUSG00000085573 ENSMUSG00000096957 Xkr5 Gm10060 Ckap2 Vdac3 ENSMUSG00000054822 Gm15816 Adam9 Tm2d2 Brf2 Tex15 Rbpms ENSMUSG00000110116
ENSMUSG00000110321 Gm35520 Micu3 Snx25 Gm15634 Slc25a4 Casp3 Primpol ENSMUSG00000109697 Hpf1 Gm45242 Zfp930 Zfp868 Yjefn3 Rex1bd Jund Pik3r2 ENSMUSG00000100691 Ankle1 Tmem221 Pgls Hmgxb4 Nr3c2 Gypa Gipc1
Gm45778 Samd1 Misp3 Mir1199 ENSMUSG00000003812 ENSMUSG00000118643 Neto2 Mir8109 Siah1a ENSMUSG00000074178 Cnep1r1 Rpgrip1l Fto Cpne2 Arl2bp Ciapin1 Coq9 Ccdc102a Usb1 Got2 Gm45892 Tk2 Ca7 Fhod1 Slc9a5
Nutf2 Smpd3 Pdf Nob1 St3gal2 Wdr59 Zfp1 Tmem231 Adat1 1700030J22Rik Plcg2 Mphosph6 ENSMUSG00000074065 Klhl36 Zdhhc7 A130014A01Rik A330074K22Rik Clmb Map1lc3b 2810013P06Rik Tubb3 4732419C18Rik Gm45866 Galnt2 2310022B05Rik
Coa6 ENSMUSG00000110498 Gm11168 Gm10719 Kbtbd3 Aasdhppt Gm48674 Dcun1d5 Yap1 Gm45494 Gm47105 Gm25791 ENSMUSG00000106649 Zfp558 Zfp317 Zfp846 Pin1 Eif3g Tyk2 Atg4d Carm1 Spc24 Ccdc159 Tmem205 Zfp653
Gm16845 Gm49318 Pigyl Eepd1 Gm27163 Ets1 ENSMUSG00000099025 Robo3 4930546K05Rik Sc5d Arhgef12 Gm20444 Hmbs Gm26306 Slc37a4 Gm47204 Ift46 A830035O19Rik ENSMUSG00000063543 Dlat Rab39a Gm7435 Gm47175 Imp3 Man2c1
Man2c1os Mpi Cplx3 Cyp11a1 Nptn Bbs4 Pkm ENSMUSG00000111180 Cln6 Lctl Rpl4 Zwilch ENSMUSG00000095738 Parp16 Clpx Pif1 Oaz2 Pclaf Ppib Tpm1 Vps13c Rora Ice2 Ccnb2 Adam10
Gm38111 Zfp280d Gm27253 Gm44503 Dnaaf4 ENSMUSG00000096559 Tmod3 Lrrc1 ENSMUSG00000065037 C920006O11Rik D430036J16Rik ENSMUSG00000102882 Gm29164 Ibtk ENSMUSG00000103715 Ube3d Tmed3 Slc9a9 Faim Armc8 Stag1 Amotl2 Cdv3 5830418P13Rik Uba5
Acad11 Gm28959 Cish Gm17040 Tusc2 Hyal2 Gm9917 4921523L03Rik Ccdc71 Impdh2 Mir191 ENSMUSG00000092915 Dalrd3 P4htm Uqcrc1 Pfkfb4 Gm38004 ENSMUSG00000025646 Pdcd6ip Ubp1 Cmtm8 Gpd1l Acaa1a Acvr2b ENSMUSG00000084706
Lyzl4 Nktr Abhd5 Clec3b Tmem158 Slc6a20b Tfe3 Pim2 Pqbp1 Timm17b Was Rbm3 Rbm3os Usp9x Gpr34 ENSMUSG00000093217 Jade3 Uxt A230072C01Rik Upf3b Ndufa1 Rnf113a1 Cul4b C1galt1c1 Sash3
Utp14a Slc25a14 Stk26 Rap2c Mbnl3 Ints6l Snord61 Hcfc1 Irak1 Mir718 Mir5132 Gdi1 Prkx Pola1 Cxcr3 Rps4x ENSMUSG00000098825 ENSMUSG00000099287 ENSMUSG00000099126 Hmgn5 Cstf2 Btk Morf4l2 Fam199x Nxt2
Alg13 Nbdy ENSMUSG00000109128 Siah1b Gm1720 Uty Mybl1 ENSMUSG00000088916 Cops5 Eya1 Rpl7 Gm28095 Il17f Efhc1 B3gat2 Phf3 Rab23 ENSMUSG00000101223 Hs6st1 Neurl3 Cnnm4 Cnnm3 ENSMUSG00000102650 Tsga10 Gm26805
Rev1 Cnot11 1700066B17Rik Il1rl2 Slc9a4 Gm35801 Slc9a2 Gm29157 ENSMUSG00000100764 ENSMUSG00000101395 9330175M20Rik ENSMUSG00000101702 Stat4 Mfsd6 Akap19 Pgap1 Ankrd44 ENSMUSG00000103030 Mob4 Plcl1 Bmpr2 Klf7 Ccnyl1 2810408I11Rik Gm28580
ENSMUSG00000093843 ENSMUSG00000093155 Cyp27a1 Prkag3 Cdk5r2 Cryba2 Ptprn Gmppa Gm15180 Wdfy1 Mrpl44 Sp100 Gm17017 Spata3 ENSMUSG00000087538 Inpp5d Dgkd Usp40 Gm15371 Trpm8 Glrp1 Arl4c Ramp1 Ankmy1 Ing5
Tnfrsf11a Gm37779 Gm24553 Ptpn4 Zranb3 R3hdm1 Thsd7b Il24 Rab29 Nuak2 Pik3c2b Cyb5r1 Adipor1 ENSMUSG00000096712 Elf3 Rnpep Gm37632 Gm37101 Gm5833 Aspm B3galt2 Ptgs2os2 1700025G04Rik Lamc2 Rgs16
Stx6 BC034090 Xpr1 Lhx4 Abl2 Gm37729 Gm37634 Gm24940 Gorab Mettl18 Firrm Atp1b1 Gm26685 Gpr161 ENSMUSG00000094394 Gm37856 ENSMUSG00000091393 ENSMUSG00000102548 Mgst3 Ddr2 Uhmk1 4930500M09Rik Mpz Sdhc Usp21
Gm37065 Pex19 Pea15a Gm37145 4933439K11Rik Slamf8 Dusp23 Gm7871 Olfr1566-ps1 Or6k3 Spta1 Fh1 Gm37106 Zbtb18 4930527J03Rik Cdc42bpa ENSMUSG00000103636 Coq8a Ephx1 Gm17967 Wdr26 Trp53bp2 ENSMUSG00000073482 Capn8 Tlr5
Mia3 Eprs1 Cenpf Prox1 Prox1os Gm28172 Rps6kc1 ENSMUSG00000097845 Gm38161 Kcnh1 G0s2 Gm37334 ENSMUSG00000099208 Plekhg1 Zc3h12d Tab2 Gm30906 Ust ENSMUSG00000111165 Sash1 Shprh Epm2a B230208H11Rik ENSMUSG00000091367 Nhsl1
Hebp2 Perp ENSMUSG00000110958 Slc35d3 4930405J17Rik ENSMUSG00000037535 Enpp1 Arhgap18 Hey2 Gm47693 Rwdd1 Marcks ENSMUSG00000111358 ENSMUSG00000038491 Cep57l1 Mtres1 4933404K13Rik Sim1 Gm26257 Gm49339 Lilrb4b ENSMUSG00000112766 Nus1 Oit3 Micu1
Ddit4 Vsir Adamts14 Tysnd1 Fam241b Srgn Stox1 Hnrnph3 Nrbf2 Rtkn2 Rhobtb1 A930033H14Rik Ccdc6 Tfam Specc1l Gm46234 Chchd10 Slc19a1 Gatd3a Pdxk ENSMUSG00000055704 Hacl2 Syde1 ENSMUSG00000112021 Madcam1
Gm17134 Kiss1r R3hdm4 Midn Pwwp3a Gamt Dazap1 Atp8b3 Klf16 Abhd17a Gm29093 Lmnb2 Thop1 S1pr4 Tle6 Gm10778 Tdg Glt8d2 Gm4799 Syn3 Gm19989 Gas2l3 Scyl2 1500026H17Rik Cfap54
Mir1931 ENSMUSG00000088608 Gm29684 Socs2 ENSMUSG00000112289 Gm47719 Gm47718 ENSMUSG00000094523 Otogl Pawr ENSMUSG00000112430 Lgr5 Kcnmb4os2 Gm48403 Slc35e3 Ifng Gm49751 ENSMUSG00000112683 Gm48435 ENSMUSG00000111926 Xpot Gm48875 Atp23 Tspan31 A730063M14Rik
Dtx3 F420014N23Rik Ddit3 ENSMUSG00000092384 LOC139637967 Gli1 Atp5f1b ENSMUSG00000111947 Baz2a Gls2 Gm52965 Nabp2 Pa2g4 Erbb3 Gdf11 Gm31793 ENSMUSG00000087111 Drg1 Selenom Tcn2 Pes1 Uqcr10 Znrf3 Urgcp Dbnl
Pgam2 Ykt6 ENSMUSG00000086839 Purb Snora9 Spmip7 Pno1 Dnaaf10 Etaa1 ENSMUSG00000086468 Gm12034 Tmem17 Commd1 ENSMUSG00000085665 Ccdc88a Rtn4 Eml6 Acyp2 Asb3 Erlec1 Snrnp25 ENSMUSG00000085090 Ccnjl Ebf1 Lsm11
Sox30 Sft2d1rt Adam19 Cyfip2 Timd2 Trim7 Or2y13 Gfpt2 Gm12195 Maml1 Rufy1 Clk4 Msantd5l Trappc2b Tcf7 Gm12213 ENSMUSG00000086039 Galnt10 Sap30l 2010001A14Rik Gemin5 Mrpl22 Trim11 2310058D17Rik Gjc2
Snap47 Jmjd4 Or2b11 Rasd1 Gid4 Atpaf2 Mir5100 Shmt1 Usp22 Aldh3a2 B9d1 ENSMUSG00000060808 Lrrc75a Mmgt2 Gm10428 Mir744 Tmem220 Gas7 Usp43 ENSMUSG00000055134 Gm12303 Pik3r5 Snord118 Aloxe3 Senp3
Tnfsf13os Polr2a Chrnb1 ENSMUSG00000084251 Gabarap Slc16a11 Bacc1 Gm12319 Scimp Smtnl2 Mybbp1a Ube2g1 Ncbp3 Haspin Mettl16 Sgsm2 Mir22hg ENSMUSG00000109715 Rph3al Liat1 Rflnb Vps53 Nxn Gosr1 Git1
Trp53i13 Flot2 Eral1 Fam222b Traf4 Mir7653 Lyrm9 ENSMUSG00000084969 5730455P16Rik Rad51d Slfn14 Synrg Tada2a Usp32 Ints2 Rps6kb1 Tubd1 Trim37 Gm11491 Mir142b Mir142 Tspoap1 Dynll2 Msi2 C030037D09Rik
Akap1 Utp18 Mbtd1 Nme2 Cacna1g Xylt2 Gm11542 Pdk2 Tac4 Nxph3 ENSMUSG00000098425 Gm11537 Gm11572 B230217C12Rik Gsdma Nr1d1 Krtap4-16 Psmc3ip Rnd2 Tmem106a Dhx8 Etv4 Mpp3 Hrob Bloodlinc
Fam171a2 Lyzl6 Nsf Cdc27 Efcab3 Mettl2 Tlk2 ENSMUSG00000099681 LOC115487808 ENSMUSG00000075480 Cd79b Tex2 Nol11 Psmd12 Axin2 Gm15642 Wipi1 Abca8b Map2k6 Kif19a Gprc5c Nherf1 Grin2c Hid1 ENSMUSG00000085072
Sumo2 Grb2 Recql5 Sap30bp Ube2o Cygb Prcd ENSMUSG00000056032 ENSMUSG00000098792 Gm11731 Snhg20 ENSMUSG00000088529 Mir6516 Socs3 Endov A930037H05Rik Cep131 ENSMUSG00000043993 Myadml2 Myadml2os Narf Kif3c Wdcp Hs1bp3 Rdh14
Gm22748 Gm49326 Gm49327 Gm4419 Taf1b Trappc12 Slc26a4 Ccdc71l Ahr Gm48236 9130015A21Rik Tspan13 Ankmy2 Gm17056 ENSMUSG00000114166 ENSMUSG00000077613 Lrrn3 Sptssa Gm2649 Gemin2 Trappc6b Gm527 Lrr1 Vcpkmt ENSMUSG00000113898
Nin Six1 Rhoj Esr2 Zfp36l1 Actn1 Gm30025 Exd2 Ttc9 Gm8358 ENSMUSG00000102029 Gm29361 Papln Numb Dnal1 Ltbp2 Mlh3 Zc2hc1c Gm47817 Gstz1 Pomt2 Dio2 Gm26512 Sel1l Ptpn21
Gm10432 Dglucy Gm25203 Chga Asb2 Otub2 Gm47650 Gm16085 Ccnk Setd3 Eml1 Slc25a29 Mir345 Ppp2r5c Mok 4921507G05Rik Gm48248 Gm15995 Inf2 Pld4 Nudt14 Tedc1 ENSMUSG00000076688 Ighv8-6 Gm18340
Ighv8-13 Vipr2 Sp4 Gm47405 Ryr2 Lyst B230303A05Rik ENSMUSG00000076746 Trgj4 Zscan26 H1f5 H2ac22 ENSMUSG00000106281 ENSMUSG00000104608 Gm11333 ENSMUSG00000104771 H3c4 ENSMUSG00000105924 ENSMUSG00000104997 Sox4 4930519D14Rik Gm48662 ENSMUSG00000087220 Foxf2 1700018A04Rik
ENSMUSG00000098266 Gm6093 Gm47916 Tubb2b Gm6129 Gm15908 Cdyl ENSMUSG00000114708 ENSMUSG00000114329 Gm47730 Gm48056 Gm26877 Edn1 Gmpr Cap2 ENSMUSG00000114752 A930002C04Rik Zfp169 ENSMUSG00000053181 ENSMUSG00000095214 Ptpdc1 Tes3-ps Fbxw17 Auh Hrh2
Zfp346 B4galt7 Pcbd2 Smad5 ENSMUSG00000098614 ENSMUSG00000098732 Gkap1 Qng1 Gm48500 Gm5141 Gm48812 Gm47588 Gm47387 Slc35d2 Habp4 Prxl2c ENSMUSG00000110393 Zfp369 Uqcrb Ramacl Zfp712 ENSMUSG00000114516 Zfp58 Zfp729b Fastkd3
Mtrr ENSMUSG00000113790 Ice1 Slc12a7 Tppp Gm15912 Ahrr ENSMUSG00000090004 Gm46430 Ell2 ENSMUSG00000114125 Gm8288 Rhobtb3 Gpr150 Gm31219 Gm48568 Adgrv1 Tent2 Hexb ENSMUSG00000114348 Gm807 Map1b Gm26559 Ccdc125 Nln
Rgs7bp Dimt1 ENSMUSG00000085204 ENSMUSG00000086092 ENSMUSG00000114656 Mcidas Gzma 1700084D21Rik ENSMUSG00000088814 Snx18 Tmem267 3110070M22Rik Flnb Rpp14 Pdhb Cep15 Gm49355 Gm15913 Gm47743 Ngly1 Kcnk5 ENSMUSG00000104183 Zcchc24 Anxa11 Tasor
Ccdc66 ENSMUSG00000077797 Gm24916 Uqcc5 Tnnc1 ENSMUSG00000089241 Gm49024 ENSMUSG00000115100 Gch1 Gm49310 Gm6498 Gm48940 Rnase6 Ndrg2 Sall2 Gm37504 Trav1 Trav11n Gm43434 Traj48 Traj47 Traj37 Traj18 Traj16 Traj14
Traj13 Slc7a7 Psmb5 Cdh24 Gm17606 Ipo4 Ripk3 Cbln3 Cma2 Zmym5 Gja3 Eef1akmt1 1700039M10Rik Zdhhc20 ENSMUSG00000101797 Spryd7 Mir6541 Defb30 Neil2 Fam167a Extl3 Esco2 Ptk2b Bnip3l ENSMUSG00000093744
Bmp1 Dmtn Gfra2 Gm17233 Rb1 Esd Tnfsf11 ENSMUSG00000092774 Akap11 Pibf1 Dis3 ENSMUSG00000115821 Tbc1d4 Commd6 Gm34643 Scel Gm17066 Mir6390 Spry2 Gm48971 Mbnl2 Farp1 Dock9 Clybl Pcca
Ghr ENSMUSG00000114998 ENSMUSG00000115116 Prlr Otulinl ENSMUSG00000068964 Ropn1l Gm49208 Kcns2 Ankrd46 Gm10384 Gm34529 Gm35019 Atp6v1c1 ENSMUSG00000097232 Eif3e Emc2 Gm10373 Sntb1 9130401M01Rik Gm22488 Gm15943 Mtss1 Nsmce2 Ago2
ENSMUSG00000100880 Gfus Ccdc166 ENSMUSG00000115946 Smpd5 Slc39a4 Zfp7 Gm49527 Cacng2 ENSMUSG00000092375 Mfng Mir6956 Kcnj4 Fam227a Sun2 Gm16576 Rpl3 Gm49553 A430088P11Rik Gm49512 Slc25a17 Tef Gm20324 Nfam1 Poldip3
Rnu12 Gm46495 Rtl6 Phf21b Gm49539 Lncppara ENSMUSG00000093394 Selenoo Mapk12 Sbf1 Lrrk2 Rpap3 ENSMUSG00000087397 Ddx23 Wnt10b Gm49442 Spats2 Prpf40b Lima1 Gm49494 Fam186a Dip2b Gm49475 Cela1 Gm49423
Pfdn5 Pcbp2 Tarbp2 Hoxc10 Hoxc5 Mir148b Naa60 Gm20695 Tfap4 Anks3 Dnaaf8 Pmm2 Tmem186 Carhsp1 Gm11172 Gm49960 Litaf Snn 4930509G22Rik Mrtfb Parn Spidr Spag6l Gm49595 Mapk1
Ypel1 Crkl Dgcr2 Gm20518 Slc25a1 Rtn4r Arvcf Comt Septin5 Gm49601 Mrpl40 Yeats2 Fam131a ENSMUSG00000116847 Xxylt1 Ubxn7 Iqcg Rpl35a Lmln Umps Gm15829 Kalrn Hacd2 ENSMUSG00000116840 Kpna1
Wdr5b Fam162a Gm10913 Csta3 Polq Lrrc58 Gsk3b Tmem39a Arhgap31 B4galt4 Igsf11 ENSMUSG00000116605 BC016579 4930542D17Rik Or5k1b Crybg3 Arl6 4930547E14Rik Cggbp1 Chmp2b Gbe1 Gm30790 Gm49704 Hunk Gm23210
ENSMUSG00000098733 Lca5l ENSMUSG00000023795 Rsph3b Gm49719 Gpr31a Gm5491 Qki Map3k4 4732491K20Rik Igf2r ENSMUSG00000089525 Zfp160 Zfp54 ENSMUSG00000049202 Zfp40 Gm7912 Pkmyt1 Prss41 ENSMUSG00000117488 Prss22 Rps2 Snora64 Snora78 ENSMUSG00000090101
Msrb1 Nme3 Clcn7 Chtf18 Rpusd1 Haghl Metrn Rhot2 Rab11fip3 Nme4 Rgs11 Fam234a Luc7l Gm50275 Cuta Gm36199 Abcg1 Rsph1 Gm50455 U2af1 Gm50051 Zfp952 Zfp763 Cd320 B3galt4
Ring1 Mir219a-1 Gm26940 Mir219c H2-Oa Gm50335 Gm20493 ENSMUSG00000082103 Atf6b Dxo Whr1 Prrc2a Lst1 H2-Q5 ENSMUSG00000092219 Gm20442 Tubb5 Dhx16 2410017I17Rik H2-T7 ENSMUSG00000092317 Rnf39 ENSMUSG00000106106 Gm25008 Gm16172
Dnph1 Mea1 Klhdc3 Frs3 Trem1 Trem3 Ebi3 Tnfaip8l1 Dpp9 Kdm4b Micos13 Catsperd Alkbh7 Gm11110 Ndufv2 Spdya Spdyaos Gm22858 Snord53 Alk Lbh Memo1 Fez2 Heatr5b Gpatch11
ENSMUSG00000117393 Rhoq Pigf Cript Mcfd2 Msh2 ENSMUSG00000092549 ENSMUSG00000117582 Cul2 Bambi Jcad Zeb1 ENSMUSG00000103138 Rab18 Cables1 ENSMUSG00000097440 Gm49970 Gm50035 Klhl14 Rmp24 Tpgs2 AW554918 Slc25a46 ENSMUSG00000092124 Ammecr1l
Polr2d Gm26533 ENSMUSG00000089529 Camk4 ENSMUSG00000097710 Nrep Gm10549 ENSMUSG00000088059 Mir1949 Spata24 Gm50318 Dnajc18 Cystm1 Hbegf Gm50199 Pcdhgb5 BC037039 Pcdh1 Ythdc2 Commd10 ENSMUSG00000117588 Hsd17b4 9330117O12Rik Gm22597 Gm50283
Ppargc1b Fbxo38 Fech Pmaip1 Cep192 4930549G23Rik Ldlrad4 Mbd2 BC031181 Gm50313 Smad2 Pstpip2 Epg5 4931439C15Rik Slc14a2 Setbp1 Gm50292 Zfp236 Gm10524 Gm52988 Timm21 Gm2141 Cdk2ap2 Pitpnm1 Coro1b
Kdm2a Slc29a2 Ccdc85b Efemp2 ENSMUSG00000117966 Kcnk7 Ltbp3 Malat1 Gm37376 ENSMUSG00000098543 Map4k2 Gm14965 Esrra Plcb3 Stip1 Spindoc ENSMUSG00000099923 Gm25894 Tex54 Zbtb3 Eef1g Gm50324 ENSMUSG00000064032 Gm336 Ms4a7
Cep78 C130060C02Rik Gm50277 Rfk Gm50129 Cemip2 2410080I02Rik Pip5k1b Dock8 Prkg1 Asah2 Rnls Gm50239 Lipa Ifit2 Gm47735 Ppp1r3c A330032B11Rik Gm46649 1700122C19Rik Pdlim1 Gm27042 Gm50337 Sec31b Gm20395
Fbxl15 Actr1a Cnnm2 Pcgf6 Calhm1 Neurl1a Gm19557 Mir8090 Gm16298 Gm16299 Adra2a 4930449E18Rik Gm50286 Atrnl1 ENSMUSG00000043623 Fam204a Dennd10 Grk5 Fam171a1 Gm23118 ENSMUSG00000025783 Gm37766 Gm37975 Hacd1 Gm38257
Plxdc2 ENSMUSG00000081619 4921504E06Rik Otud1 Spopl Il1rn Gm53031 Cysrt1 Sapcd2 Ajm1 Camsap1 Tmem250 Med22 Rpl7a Gm23969 Brd3 Mrps2 Gtf3c5 Ttf1 ENSMUSG00000089597 Cercam Spout1 Dolpp1 Asb6 Exosc2
Gm13427 LOC139307843 ENSMUSG00000050592 Golga2 Swi5 Dpm2 Stxbp1 ENSMUSG00000085087 Pbx3 Stom Morn5 Ndufa8 ENSMUSG00000087187 Gm27197 ENSMUSG00000108210 Olfml2a Arhgap15 Mir5129 ENSMUSG00000098367 ENSMUSG00000099117 Kif5c Gm13484 Tnfaip6 Arl5a A430018G15Rik
ENSMUSG00000084938 4930555B11Rik ENSMUSG00000088340 Psmd14 Nostrin Tlk1 Metap1d Dlx1 Itga6 Ola1 Sp9 Gpr155 ENSMUSG00000087176 ENSMUSG00000085015 Gm14426 Prkra Gm13692 Tfpi Prg3 Mdk Mir6999 Creb3l1 ENSMUSG00000087018 Cry2 4631405J19Rik
Ext2 Api5 Rag2 Iftap Commd9 ENSMUSG00000085417 Elf5 Abtb2 Caprin1 ENSMUSG00000081010 Fbxo3 4931422A03Rik Pax6 Gm22676 Thbs1 Gm13986 Eif2ak4 Srp14 Bmf Ankrd63 Ivd Gchfr Gm25857 Tyro3 Capn3
Cdan1 ENSMUSG00000105465 Map1a Pdia3 Catsper2 Wdr76 Mfap1a Mageb3 Gm14086 Ctxn2 Cep152 Adra2b ENSMUSG00000093203 Gm14009 Ttl ENSMUSG00000087151 AI847159 Snord110 ENSMUSG00000077004 Gm22245 Tmx4 Ism1 ENSMUSG00000085071 Macrod2 Snord17
Dtd1 Slc24a3 Kiz Cd93 Zfp1001 3300002I08Rik Entpd6 Tbc1d20 ENSMUSG00000084935 ENSMUSG00000079001 Pxmp4 Raly Acss2 ENSMUSG00000085010 ENSMUSG00000085317 Procr Tgif2 5730471H19Rik Dsn1 ENSMUSG00000094247 Gm25561 Dbndd2 Wfdc11 Snx21 Ncoa5
ENSMUSG00000085129 Kcnb1 1110018N20Rik Gm20431 Peds1 Pard6b ENSMUSG00000087648 Atp9a Gm14250 Pfdn4 Gm16796 Bmp7 Rbm38 Gnasas1 ENSMUSG00000098342 ENSMUSG00000098535 Mrgbp Slc17a9 Samd10 Tcea2 Il7 Gm16685 ENSMUSG00000088229 C030034L19Rik Myef2l
Snx16 Ca2 Armc1 Eif5a2 1700112D23Rik Lrrc31 Ndufb5 Mrpl47 ENSMUSG00000106584 Gm12534 ENSMUSG00000094007 Gm43821 Ankrd50 Gm5103 Setd7 5031434O11Rik Supt20 Rfxap Tsc22d2 4930593A02Rik Gm38288 B430305J03Rik ENSMUSG00000103905 1110032F04Rik Gm17641
Spmip2 Etfdh 4930579G24Rik Tmem144 Gria2 Fhdc1 Glt28d2 Gm37240 Snord73a Cd5l Fcrl1 Fcrl5 Iqgap3 Mef2d Glmp Pmf1 Gm37584 Clk2 ENSMUSG00000105350 Snapin S100a5 ENSMUSG00000105819 Rorc Gm38411 Pi4kb
Setdb1 H2ac21 H3c15 H3c14 Fcgr1 ENSMUSG00000097041 ENSMUSG00000087610 Rbm8a 6330549D23Rik Rnf115 Polr3c Prkab2 Pde4dip Tbx15 Tent5c Gm43244 Gm43242 Gm42679 Trim33 Gm25009 Gm43066 Gm43065 Rhoc ENSMUSG00000000562 ENSMUSG00000074344
Chil3 Kcna3 Lamtor5 Ahcyl1 Csf1 Gpr61 ENSMUSG00000088185 Gm43435 Taf13 Gm43097 Fndc7 Prmt6 Rwdd3 Tlcd4 Alg14 Gm42929 Pde5a Arln 4933405D12Rik Sec24d Alpk1 Tifa Pla2g12a Gm43351 Lef1os1
Cyp2u1 ENSMUSG00000097761 Tet2 Manba Lamtor3 Gm43689 Adh1 Gm43724 4930519L02Rik 2410004B18Rik Syde2 Dnai3 Ctbs Gm10287 ENSMUSG00000106515 Miga1 Ak5 St6galnac3 2210414B05Rik Lyn Ca8 Cfap418 ENSMUSG00000106355 Ndufaf6 Ints8
Gm11822 Gem ENSMUSG00000085027 Cibar1 Decr1 Ccnc Pou3f2 Rars2 Orc3 Aqp7 Cntfr Cd72 Sit1 Ccin ENSMUSG00000102880 Tbc1d2 Galnt12 Fktn Epb41l4b ENSMUSG00000073846 ENSMUSG00000089286 Lpar1 Dnajc25 ENSMUSG00000092345 Gm12596
Susd1 Mup7 Slc31a1 Fkbp15 Wdr31 Tex48 Tnfsf15 Tnfsf8 Mllt3 Gm12631 Gm12646 Ifnb1 Gm12602 Gm12607 Gm12610 Tusc1 Ift74 Dock7 Atg4c Alg6 Gm17662 Usp24 Ttc4 Cyb5rl Mrpl37
Lrp8os3 ENSMUSG00000083957 Elavl4 Trabd2b ENSMUSG00000082592 Ipp Zswim5 Rps8 Gm26330 Snord55 St3gal3 Frg2f1 Scmh1 Fhl3 Inpp5b Stk40 Ago4 Tmem35b Smim12 Gja4 Phc2 Rnf19b 1700086P04Rik ENSMUSG00000087575 Marcksl1
Spocd1 Nkain1 Laptm5 Taf12 Rab42 Snora73b Phactr4 Atp5if1 Gm12999 Map3k6 Tent5b Gpatch3 Stpg1 Srsf10 ENSMUSG00000088614 E2f2 Zbtb40 ENSMUSG00000085833 Alpl Pla2g5 Akr7a5 Slc66a1 Gm13031 Plekhm2 Kazn
Prdm2 Vps13d Plod1 2510039O18Rik Mthfr Clcn6 Tardbp Pgd Slc25a33 Gpr157 Eno1 Hes3 A430005L14Rik Tprg1l Hes5 Pank4 Pex10 Slc35e2 9430015G10Rik Agrn Plekhn1 Lrrd1 Mterf1a Cldn12 Abcb1a
Cd36 Gm43215 Fam185a Ccdc146 ENSMUSG00000105987 Klhl7 Fastk Tmub1 ENSMUSG00000105858 Prkag2 2900005J15Rik ENSMUSG00000077832 Gm26608 Tyms Slc35f6 Mir5625 Agbl5 Mrpl33 Gm43312 ENSMUSG00000107277 Uvssa Letm1 Ablim2 Wfs1 Nkx3-2
Qdpr Pi4k2b Pcdh7 4932441J04Rik ENSMUSG00000097640 ENSMUSG00000106205 Fam114a1 Uchl1 Uchl1os Nfxl1 Slain2 ENSMUSG00000052154 Chic2 Tmem165 Clock Gm7467 Ppat Paics Spmap2l ENSMUSG00000106783 Polr2b Noa1 Igfbp7 Epha5 ENSMUSG00000106282
Rufy3 Adamts3 ENSMUSG00000106863 ENSMUSG00000088949 Gm25290 Gm43040 Gm42602 Gm42601 Paqr3 Prdm8 Vamp9 Cops4 ENSMUSG00000087786 Plac8 Mrps18c Helq Gm43511 Abraxas1 Gm43514 Klhl8 ENSMUSG00000097877 Thoc2l Gm26519 Gm26872 Gm22557
n-R5s173 Ephx4 Gm42902 Gm43592 Mtf2 Pcgf3 Cplx1 Zfp1007 Chfr Galnt9 Tpst2 ENSMUSG00000104576 Svop Alkbh2 Tchp Ankrd13a 4930515G01Rik 4930519G04Rik Coq5 Dynll1 ENSMUSG00000086368 4930401G09Rik C330018A13Rik ENSMUSG00000086047 Plbd2
Slc8b1 Rph3a Hectd4 Pheta1 ENSMUSG00000104719 Gm10064 Anapc5 Morn3 4932422M17Rik Mir7647 Vps33a Clip1 Hcar1 Mphosph9 Mtrfr Rilpl2 Ccdc92 Mmp17 Mrps17 ENSMUSG00000107216 Rcc1l B230377A18Rik Cldn4 Wbscr25 Ap1s1
Mir8116 Ufsp1 Mepce Pilrb1 ENSMUSG00000106478 ENSMUSG00000106435 Gpc2 Stag3 Gm43720 Mir339 Gm43195 Ttyh3 Foxk1 Wipi2 Ints15 Gm42501 Zdhhc4 ENSMUSG00000089889 Gm43397 Daglb Fam220a Smim10l3 Atp5mf 4930573C15Rik Slc46a3
Mtus2 Gm15721 ENSMUSG00000107098 Gm50627 Gm43152 Gm43150 Tex26 Gm43598 Gm43597 4930528H21Rik C1galt1 Gm43961 A430035B10Rik ENSMUSG00000098525 ENSMUSG00000098567 ENSMUSG00000098874 Lsm8 ENSMUSG00000106874 Gm22267 Gm26021 Tspan33 Strip2 Cep41 Mkln1 Mkln1os
Gm43154 Chchd3 Akr1b10 Slc37a3 Dennd2a Trbv5 ENSMUSG00000102903 Trbv13-1 ENSMUSG00000076477 Trbv23 ENSMUSG00000103042 Trbj1-4 Trbj1-5 Trbj1-6 Trbj1-7 Fam131b Cul1 ENSMUSG00000052241 Zfp212 Zfp775 ENSMUSG00000108117 Gimap4 ENSMUSG00000107727 Fam221a Osbpl3
Spmip4 Gm6559 Cbx3 Hoxa1 Hotairm1 ENSMUSG00000098537 Hoxa4 Hoxa11 ENSMUSG00000098435 ENSMUSG00000098717 ENSMUSG00000098969 ENSMUSG00000081872 Cpvl Pyurf Tigd2 Gm43893 Tnip3 Mad2l1 Gadd45a E230016M11Rik Igkv14-130 Igkv9-129 Igkv11-125 Igkv2-112 ENSMUSG00000076530
Igkv12-47 Igkv6-32 Tcf7l1 Suclg1 ENSMUSG00000108264 Gcfc2 Hk2 Aup1 Htra2 Mthfd2 Stambp Ankrd53 Gm44127 Exoc6b Smyd5 Gm28720 Mxd1 Anxa4 Gm44093 Aplf E230015B07Rik ENSMUSG00000108120 Mgll Gm1965 Gm44207
Plxna1 Txnrd3 Wnt7a ENSMUSG00000108804 Gm45217 Slc6a6 Uba3 Gm20705 Il5ra Sumf1 Itpr1 Rpusd3 Pparg Tmem40 Efcab12 Zfand4 Gm44103 Ankrd26 Adipor2 B4galnt3 Tmem121b Cecr2 ENSMUSG00000108125 Gm44260 Gm16556
Slc2a3 Necap1 Clec4a1 Mir141 Gm29008 Ptms Tnfrsf1a Tulp3 Gm26770 ENSMUSG00000037827 ENSMUSG00000107946 Clec2i Gm15987 ENSMUSG00000098359 Gm47861 Klrc2 Emp1 Dera ENSMUSG00000107839 ENSMUSG00000072677 Sox5os3 Tm7sf3 Tmtc1 ENSMUSG00000085039 Kmt5c
Isoc2a Zfp524 Fiz1 Gm44973 4632433K11Rik Zfp784 Gm36371 Zfp444 Zfp583 Zfp606 Zscan18 ENSMUSG00000109594 1810019N24Rik Ube2m Ehd2 Meis3 Bbc3 Arhgap35 Fkrp Pnma8c Hif3a Mill2 Dmwd Six5 ENSMUSG00000108854
Nectin2 Zfp114 Zfp109 Zfp93 Irgc Xrcc1 Cd79a Gm44970 Dmac2 Coq8b Ltbp4 Shkbp1 Blvrb Zfp607b Zfp59 Timm50 Sirt2 Nfkbib Gm44702 Actn4 Kcnk6 Spint2 Zfp30 Mir7668 Zfp74
Zfp566 Zfp146 Gm5113 1700020L13Rik Tyrobp Nphs1 Kirrel2 Arhgap33 Lin37 Gm29439 Cd22 Scn1b Pepd ENSMUSG00000093153 Cep89 Faap24 Ankrd27 Rgs9bp Gm33989 Gm17983 AW146154 Gm20449 Gm45078 Zfp975 1700008O03Rik
Emc10 Garin5a Ap2a1 Rras Prr12 Pih1d1 Aldh16a1 Mir7055 Slc6a21 Trpm4 Sergef Gm5331 Tsg101 Zdhhc13 Rps12l1 Herc2 Gm34121 Gm18453 Gm27252 Gm23042 Lrrk1 Adamts17 Pgpep1l Gm44645 Chd2
Gm44738 ENSMUSG00000087896 Rccd1 Unc45a Gm44899 Zfp592 Ap3b2 ENSMUSG00000093107 Mir1839 Gm10160 Mex3b Gm39043 Gm45223 Sytl2 Tmem126b Tsku Dgat2 Gm18943 ENSMUSG00000109002 Gm37716 Relt Arhgef17 Gm20476 ENSMUSG00000110239 Numa1
Stim1 Smpd1 Trim3 Dnhd1 ENSMUSG00000081911 ENSMUSG00000095457 Nlrp10 Eif3f Ampd3 Tead1 ENSMUSG00000085945 Gm45615 Rras2 Gm45155 Ccp110 Il4ra Mir7058 Spns1 Gm25579 Ppp4c Fimp1 Taok2 Cd2bp2 ENSMUSG00000000486 Zfp689
B130055M24Rik Bcl7c Mir762 Prss36 Rgs10 Ate1 Lhpp Ctbp2 Fgfr2 Uros Bccip Glrx3 Ppp2r2d Mapk1ip1 Or13a27 Or13a18 Sigirr Phrf1 Slc25a22 Pidd1 Polr2l Dusp8 ENSMUSG00000109958 Ctsd Kcnq1ot1
Tnfrsf23 LTO1 Bc1 Trappc5 Gm45231 Snapc2 ENSMUSG00000087876 Timm44 Rab20 Atp11a Mcf2l Mcph1 Gm21769 Slc25a15 1810012K16Rik Ap3m2 Gm16933 Htra4 Plpp5 Hgsnat Fnta Adgra2 Wrn Purg ENSMUSG00000109869
Saraf Ppp1r3b Gm45469 Tusc3 Asah1 Acsl1 Wwc2 Hmgb2 Clcn3 ENSMUSG00000045746 Sh3rf1 Psd3 Ints10 Zfp781a Zfp963 Homer3 Cope Ddx49 Crtc1 Pgpep1 Mpv17l2 Ifi30 ENSMUSG00000110575 Ccdc124 Myo9b
Haus8 Use1 Dda1 Jak3 Med26 Sin3b Gm45406 Arhgap10 ENSMUSG00000097882 Prmt9 Smad1 Gm45602 Hhip Gm5354 Tbc1d9 ENSMUSG00000074228 Gm18001 Pkn1 Dcaf15 Gm26887 Mir27a Mir24-2 Mir23a Gm26532 Mir3074-2
Lyl1 G430095P16Rik Mast1 Best2 ENSMUSG00000098439 ENSMUSG00000098434 Gm45640 Crnde Bbs2 Mt1 ENSMUSG00000110524 Nup93 Polr2c 4933406B17Rik Gm10631 Gm45887 Rrad Gm33023 Phaf1 B3gnt9 Ripor1 Agrp Gm5914 Vps4a Gm16208
Terf2 Mir7075 Zfhx3 Pkd1l3 Phlpp2 Gm17344 Pdpr Cfdp1 Nudt7 Vat1l Wwox Dynlrb2 Cdyl2 Taf1c Meak7 6430548M08Rik Cox4i1 Emc8 Gm27021 Gm37497 Zfp469 Snai3 Aprt Cbfa2t3 A530010L16Rik
ENSMUSG00000064450 Spata2l Def8 Afg3l1 Rhou Rab4a Map10 Irf2bp2 Gm45805 Gm31718 Gm45746 Gm32856 Gm10715 Alkbh8 Mmp12 Mmp27 Gm47535 ENSMUSG00000111097 Fut4 1700012B09Rik Gpr83 Panx1 Fbxl12os Gm48069 Fdx2
Gm49373 Epor Zfp599 Gm39307 Rp9 Gm16164 Npsr1 Zbtb44 ENSMUSG00000111673 ENSMUSG00000097701 St3gal4 4930581F22Rik Ei24 Tmem218 Or8g50 Gm16096 Gm48710 Sorl1 Grik4 Oaf Thy1 Nlrx1 ENSMUSG00000060380 ENSMUSG00000111264 Sik3
Usp28 Zw10 ENSMUSG00000105991 ENSMUSG00000099213 Acat1 ENSMUSG00000087801 Dnaja4 Ireb2 Hykk Ube2q2 Scaper Tspan3 Lingo1 Islr2 Pias1 Aagab Iqch Tipin ENSMUSG00000095892 Rbpms2 Aph1c Gm17098 Rab8b Gm18587 Myo1e
Rnf111 ENSMUSG00000077821 ENSMUSG00000104273 Lysmd2 ENSMUSG00000099094 Gm47789 Gm34829 Senp6 Myo6 Phip Gm37307 Gm48821 Tent5a Gm48832 Dop1a Cep162 Nt5e Ctsh Tbc1d2b Plod2 B430319G15Rik Gm29395 Chst2 Rasa2 C430002N11Rik
Alas1 Gm33564 Gm37612 Nprl2 Cyb561d2 Gnai2 Inka1 Apeh Nicn1 Cimip7 Qrich1 Mir425 Slc25a20 Nckipsd Nme6 ENSMUSG00000070282 Smarcc1 Mir6236 Elp6 Gm42638 Mir8107 Prss43 Mlh1 Epm2aip1 Fbxl2
Scn11a Xirp1 Rpl14 1700020M21Rik Gm47097 Vipr1 Hhatl Gm47111 Gm47126 Gm47128 1110059G10Rik Kif15 Exosc7 Zdhhc3 Ccr1l1 2010315B03Rik Flicr Plp2 Cybb Mid1ip1 Gm14493 5730405O15Rik Fundc1 Slc9a7 Uba1
Araf Dock11 Steep1 Ube2a Mcts1 Zdhhc9 Zfp280c Hprt1 Htatsf1 Vma21 Emd G6pdx Gab3 Prrg1 Dmd Gk Fam90a1b Apoo Ar Pja1 Igbp1 Pdzd11 Kif4 Foxo4 Atrx
Gm14835 Chm Cldn34c1 Cenpi Tbc1d8b Pak3 Lhfpl1 Huwe1 Mageh1 9530051G07Rik Ap1s2 Pir Prps2 Hccs Gm15246 Sox17 Mrpl15 Rgs20 Snord87 Tcf24 ENSMUSG00000104025 ENSMUSG00000099183 Lactb2 Gm5523 Trpa1
Stau2 Gm29649 Paqr8 6720483E21Rik Tram2 Gm28287 Tmem14a Kcnq5 Fam135a Gm37580 Spata31e2 Bag2 Gm38157 Amer3 ENSMUSG00000045815 Ankrd39 ENSMUSG00000087589 Cox5b Vwa3b Chst10 Mir6349 Tbc1d8 Gm15832 Rnf149 Il1rl1
Slc67a2 ENSMUSG00000094136 Fhl2 Wdr75 Gm37393 Gm8357 Tmeff2 Gm28177 Gm53065 Gm37242 Asnsd1 Gm28551 Asdurf Gm28779 Dnah7a Mir7681 Hspd1 Hspe1 Satb2 ENSMUSG00000104310 BC055402 Fam117b Gm11576 ENSMUSG00000101188 ENSMUSG00000102549
Gm11590 Nrp2 Fzd5 Pth2r Map2 Gm38162 Kansl1l Marchf4 Cxcr2 Gm37931 Abcb6 Speg Gm15181 Gm15183 Rnf228 ENSMUSG00000100562 Gm37262 Irs1 Tm4sf20 Gm28942 A630001G21Rik ENSMUSG00000094834 Itm2c B3gnt7 Gm28626
Nmur1 Gigyf2 Gm15369 Dnajb3 Mroh2a C030007H22Rik Erfe ENSMUSG00000100253 Ift54 Twist2 Hdac4 Rnpepl1 5033417F24Rik Sned1 Bok Mir3473f Tsn Tfcp2l1 ENSMUSG00000101224 Cxcr4 Il10 Gm25549 ENSMUSG00000089256 ENSMUSG00000099959 Slc60a1
Lemd1 Blacat1 Dstyk Klhl12 Gm37935 Kdm5b Tmem9 Ascl5 Gm37759 Mroh3 Ddx59 9230116N13Rik ENSMUSG00000104145 Lhx9 4933436E23Rik Glrx2 Gm25663 Colgalt2 Npl Rgsl1 Glul Teddm2 Mir8114 Gm9530 ENSMUSG00000102837
Gm38113 Tdrd5 ENSMUSG00000103705 Cryzl2 Mrps14 Rc3h1 Ankrd45 ENSMUSG00000089353 Kifap3 Sell F5 Gm16548 Ccdc181 Gm32391 Gm20743 Xcl1 Tbx19 ENSMUSG00000105249 ENSMUSG00000103242 Creg1 Cd247 ENSMUSG00000103400 Gm15852 Olfml2b Fcrla
ENSMUSG00000099119 Klhdc9 F11r Gm9765 Gm37010 Vangl2 Nhlh1 ENSMUSG00000092085 Cfap45 Ifi209 Ifi207 Ifi205 Fmn2 Gm37519 Gm26801 Gm37280 Desi2 Hnrnpu Kif26b Gm37267 Gm37431 ENSMUSG00000054135 ENSMUSG00000081214 Gm16547 Hlx
ENSMUSG00000089363 Smyd2 Vash2 Lpgat1 Gm10516 Gm37055 Rcor3 Syt14 Gm37103 Gm32250 Gm25369 Gm21781 Ipcef1 Gm21321 Nup43 Mir5104 Gm48280 Gm24343 Gm48844 Gm47729 Txlnb Gm20655 Heca Ect2l Ccdc28a
